Organism: Pseudomonas aeruginosa PAO1
Source: Gene Ontology annotations
Aspect: molecular function
Evidence codes: IEA electronic annotation

Genes annotated directly (1):
- PA2165 (glycogen synthase): enables, IEA

GO term: alpha-1,4-glucan glucosyltransferase (UDP-glucose donor) activity
Catalysis of the reaction: [(1->4)-alpha-D-glucosyl](n) + UDP-alpha-D-glucose = [(1->4)-alpha-D-glucosyl](n+1) + H+ + UDP.
Identifier: GO:0004373
Synonyms: glycogen (starch) synthetase activity; glyucogen (starch) synthase activity
Parent terms: is a alpha-1,4-glucan glucosyltransferase (NDP-glucose donor) activity; is a UDP-glucosyltransferase activity
